# hydrolase activity

Organism: Pseudomonas aeruginosa PAO1
Source: Gene Ontology annotations
Aspect: molecular function
Further genes annotated only to more specific terms: 620
Evidence codes: IBA biological aspect of ancestor; IDA direct assay; IEA electronic annotation; IMP mutant phenotype

Catalysis of the hydrolysis of various bonds, e.g. C-O, C-N, C-C, phosphoric anhydride bonds, etc.

Genes annotated directly (10):
- aphA (acetylpolyamine aminohydrolase): enables, IDA PMID:26956223; IEA
- mutM (formamidopyrimidine-DNA glycosylase): enables, IDA PMID:12445642; IEA
- mutY (A/G-specific adenine glycosylase): enables, IDA PMID:12445642
- PA0321 (acetylpolyamine aminohydrolase): enables, IDA PMID:26956223; IEA
- PA0919 (hypothetical protein): enables, IDA PMID:23792962
- PA1823 (NADH pyrophosphatase): enables, IMP PMID:24989777; IEA
- PA2086 (epoxide hydrolase): enables, IBA; IEA
- PA3774 (acetylpolyamine aminohydrolase): enables, IDA PMID:26956223
- PA3994 (epoxide hydrolase): enables, IBA; IEA
- PA4400 (hypothetical protein): enables, IDA PMID:12445642; IEA

Genes annotated directly: enables, IBA (18):
cif, cpo, PA0502, PA1211, PA1293, PA1622, PA1688, PA2168, PA2228, PA2315, PA3053, PA3226, PA3295, PA3509, PA4152, PA4347, PA4841, PA5542

Genes annotated directly: enables, IEA (102):
- aguB (N-carbamoylputrescine amidohydrolase)
- apaH (bis(5'-nucleosyl)-tetraphosphatase)
- argE (acetylornithine deacetylase)
- aspP (adenosine diphosphate sugar pyrophosphatase)
- chpB (methylesterase)
- cpdA (cAMP phosphodiesterase)
- cpg2 (glutamate carboxypeptidase)
- dapE (succinyl-diaminopimelate desuccinylase)
- dbpA (ATP-dependent RNA helicase DbpA)
- dht (D-hydantoinase/dihydropyrimidinase)
- dnaB (replicative DNA helicase)
- hutI (imidazolonepropionase)
- mfd (transcription-repair coupling factor)
- PA0134 (guanine deaminase)
- PA0142 (8-oxoguanine deaminase)
- PA0201 (hypothetical protein)
- PA0257 (hypothetical protein)
- PA0305 (hypothetical protein)
- PA0351 (hypothetical protein)
- PA0401 (dihydroorotase)
- PA0428 (ATP-dependent RNA helicase)
- PA0444 (allantoate amidohydrolase)
- PA0543 (hypothetical protein)
- PA0544 (hypothetical protein)
- PA0799 (helicase)
- PA0968 (hypothetical protein)
- PA0978 (hypothetical protein)
- PA0987 (hypothetical protein)
- PA0990 (hypothetical protein)
- PA1045 (ATP-dependent DNA helicase DinG)
- PA1327 (protease)
- PA1405 (helicase)
- PA1521 (guanine deaminase)
- PA1605 (hypothetical protein)
- PA1640 (hypothetical protein)
- PA1792 (UDP-2,3-diacylglucosamine hydrolase)
- PA1866 (hypothetical protein)
- PA1893 (hypothetical protein)
- PA1938 (hypothetical protein)
- PA2074 (hypothetical protein)
- PA2098 (esterase)
- PA2211 (hypothetical protein)
- PA2218 (hypothetical protein)
- PA2499 (deaminase)
- PA2625 (hypothetical protein)
- PA2682 (hypothetical protein)
- PA2732 (hypothetical protein)
- PA2769 (hypothetical protein)
- PA2840 (ATP-dependent RNA helicase)
- PA3043 (deoxyguanosinetriphosphate triphosphohydrolase)
- PA3087 (hypothetical protein)
- PA3170 (N-ethylammeline chlorohydrolase)
- PA3180 (hypothetical protein)
- PA3219 (hypothetical protein)
- PA3241 (hypothetical protein)
- PA3251 (hypothetical protein)
- PA3272 (ATP-dependent DNA helicase)
- PA3297 (ATP-dependent helicase)
- PA3306 (hypothetical protein)
- PA3466 (ATP-dependent RNA helicase)
- PA3470 (hypothetical protein)
- PA3598 (hypothetical protein)
- PA3754 (hypothetical protein)
- PA3755 (hypothetical protein)
- PA3758 (N-acetylglucosamine-6-phosphate deacetylase)
- PA3767 (hypothetical protein)
- PA3797 (hypothetical protein)
- PA3859 (carboxylesterase)
- PA3950 (ATP-dependent RNA helicase)
- PA3961 (ATP-dependent helicase)
- PA4171 (protease)
- PA4336 (hypothetical protein)
- PA4475 (hypothetical protein)
- PA4802 (hypothetical protein)
- PA4916 (hypothetical protein)
- PA4923 (hypothetical protein)
- PA5048 (nuclease)
- PA5081 (hypothetical protein)
- PA5106 (N-formimino-L-glutamate deiminase)
- PA5176 (ADP-ribose diphosphatase NudE)
- PA5329 (hypothetical protein)
- PA5384 (lipolytic protein)
- PA5390 (acetylornithine deacetylase)
- pfpI (protease PfpI)
- plpD (patatin-like protein)
- priA (primosome assembly protein PriA)
- pvdQ (acyl-homoserine lactone acylase PvdQ)
- pyrC (dihydroorotase)
- pyrQ (dihydroorotase)
- quiP (acyl-homoserine lactone acylase QuiP)
- recB (exodeoxyribonuclease V subunit beta)
- recG (ATP-dependent DNA helicase RecG)
- recQ (ATP-dependent DNA helicase RecQ)
- rep (ATP-dependent DNA helicase Rep)
- ribD (riboflavin-specific deaminase/reductase)
- rppH
- sbcD (exonuclease SbcD)
- spuA (glutamine amidotransferase)
- surE (5'-nucleotidase SurE)
- ureC (urease subunit alpha)
- uvrB (excinuclease ABC subunit B)
- uvrD (DNA-dependent helicase II)

Genes annotated directly: enables, IEA; IBA (5):
PA1166, PA1597, PA2922, PA3829, PA4344

Identifier: GO:0016787
Parent terms: is a catalytic activity
Child terms with annotated genes: peptidase activity (109); hydrolase activity, acting on ester bonds (246); hydrolase activity, acting on glycosyl bonds (35); hydrolase activity, acting on ether bonds (3); hydrolase activity, acting on carbon-nitrogen (but not peptide) bonds (114); hydrolase activity, acting on acid anhydrides (213); hydrolase activity, acting on carbon-carbon bonds (4); hydrolase activity, acting on halide bonds (1); hydrolase activity, acting on phosphorus-nitrogen bonds (4); hydrolase activity, acting on carbon-phosphorus bonds (2); serine hydrolase activity (36); hydrolase activity, acting on carbon-sulfur bonds (1); cytosine C-5 DNA demethylase activity (1)
